glutamine family amino acid biosynthetic process (GO:0009084)
Caenorhabditis elegans, WormEnrichr library Coexpression Predicted GO Biological Process 2018

Set type: genes predicted for the term from their co-expression with genes already linked to it

Genes (111):
aagr-1, abt-2, ace-2, acy-4, agef-1, aman-3, avr-15, B0303.11, bli-3, C01B10.3, C27A7.5, C38H2.2, catp-1, catp-7, cnnm-2, cpna-1, ctsa-1.1, cyp-33C7, cyp-34A8, daf-2, daf-8, egl-10, egl-8, epg-5, F10G7.10,
fbl-1, frm-1, fshr-1, gba-1, gbf-1, gcn-1, gcp-2.1, gcy-12, gcy-28, glna-1, glo-4, gob-1, gon-1, gon-2, gtl-1, hecd-1, him-4, ipla-2, itr-1, jun-1, K02F3.2, kcc-1, kcc-2, klf-1, lpd-3,
lrp-1, mbl-1, mca-3, mctp-1, mgl-2, mod-5, mrp-1, mrp-3, mrp-6, ncr-1, ncr-2, nhx-4, nhx-8, npr-28, nuo-5, nxf-1, pad-1, par-1, pbo-4, pept-3, pezo-1, pgp-11, pgp-3, pifk-1A, plc-1,
pod-2, ppk-3, prdh-1, prk-1, pxl-1, R08F11.1, R11F4.1, rbc-1, rme-8, rpm-1, rrf-2, saeg-1, sel-2, sesn-1, slo-2, sma-10, smg-1, smp-2, spl-3, swt-1, tank-1, tat-2, tbc-14, tbc-17, tom-1,
ubr-1, unc-22, unc-82, uso-1, vglu-2, vps-13D, Y38F2AR.12, Y47G6A.5, Y70G10A.3, Y92H12A.2, zipt-2.1
